Organism: Homo sapiens
Source: Harmonizome dataset Pathway Commons Protein-Protein Interactions
Set type: interacting protein
Association: protein-protein associations from low-throughput or high-throughput protein-protein interaction data
Measurement: association by data aggregation

Genes (73):
CACNB2, ATP2C1, PCSK1, GCK, PIP5K1C, AKT1, IRS1, IRS2, PCSK2, PIP5K1B, DCN, GCG, SORBS1, SYTL4, VAMP2, ERO1A, PRKCI, SHC1, STX1A, IGF1R, IGFBP7, IDE, DOK1, SLC30A7, CPE,
CACNB3, GRB10, CTSE, HLA-DQA2, HLA-DQB1, GNAI2, CBL, PIK3CA, CAV1, RAB27A, CACNA1C, TXNDC17, PTPN2, IRS4, APP, CTSB, KMT2A, PIK3R1, PTPN1, MAPK6, CACNA1D, MYO5A, PPP1R3A, ATP2C2, CPN1,
CCN3, PIP5K1A, PPP1CC, PTPRA, RB1, LRP2, CRYAB, ERO1B, CACNA2D2, SGK1, GNAI1, PRKCZ, AKT2, TBC1D1, CTSD, HRAS, SLC30A6, INPP5D, SH2B2, GHRL, HSPB1, INSR, PITPNA

Gene list: INS
insulin. After removal of the precursor signal peptide, proinsulin is post-translationally cleaved into three peptides: the B chain and A chain peptides, which are covalently linked via two disulfide bonds to form insulin, and C-peptide. Binding of insulin to the insulin receptor (INSR) stimulates glucose uptake. A multitude of mutant alleles with phenotypic effects have been identified. There is a read-through gene, INS-IGF2, which overlaps with this gene at the 5' region and with the IGF2 gene at the 3' region. Alternative splicing results in multiple transcript variants. [provided by RefSeq, Jun 2010] (NCBI Entrez Gene Database, 3630)
Link: http://www.ncbi.nlm.nih.gov/gene/3630
